Set: negative regulation of cell cycle phase transition
Species: Homo sapiens
Database: Harmonizome dataset GO Biological Process Annotations
Description: Any process that stops, prevents or reduces the frequency, rate or extent of cell cycle phase transition. (Gene Ontology, GO_1901988)
Link: http://amigo.geneontology.org/amigo/term/GO:1901988
Set type: biological process
Association: gene-biological process associations from curated gene annotations
Measurement: association by literature curation

Genes (148):
- ANAPC1 (anaphase promoting complex subunit 1)
- ANAPC10 (anaphase promoting complex subunit 10)
- ANAPC11 (anaphase promoting complex subunit 11)
- ANAPC2 (anaphase promoting complex subunit 2)
- ANAPC4 (anaphase promoting complex subunit 4)
- ANAPC5 (anaphase promoting complex subunit 5)
- ANAPC7 (anaphase promoting complex subunit 7)
- APC (APC regulator of Wnt signaling pathway)
- ATM (ATM serine/threonine kinase)
- BCL2 (BCL2 apoptosis regulator)
- BRD7 (bromodomain containing 7)
- BUB1 (BUB1 mitotic checkpoint serine/threonine kinase)
- BUB1B (BUB1 mitotic checkpoint serine/threonine kinase B)
- BUB3 (BUB3 mitotic checkpoint protein)
- CASP2 (caspase 2)
- CCND1 (cyclin D1)
- CDC16 (cell division cycle 16)
- CDC20 (cell division cycle 20)
- CDC23 (cell division cycle 23)
- CDC26 (cell division cycle 26)
- CDC27 (cell division cycle 27)
- CDC5L (cell division cycle 5 like)
- CDC73 (cell division cycle 73)
- CDK2 (cyclin dependent kinase 2)
- CDKN1A (cyclin dependent kinase inhibitor 1A)
- CDKN1B (cyclin dependent kinase inhibitor 1B)
- CDKN2B (cyclin dependent kinase inhibitor 2B)
- CENPF (centromere protein F)
- CHEK1 (checkpoint kinase 1)
- CHEK2 (checkpoint kinase 2)
- CLSPN (claspin)
- COP1 (COP1 E3 ubiquitin ligase)
- CRADD (CARD and death domain containing adaptor protein)
- CSNK2A1 (casein kinase 2 alpha 1)
- CSNK2A2 (casein kinase 2 alpha 2)
- CTDSP1 (CTD small phosphatase 1)
- CTDSP2 (CTD small phosphatase 2)
- CTDSPL (CTD small phosphatase like)
- DACT1 (dishevelled binding antagonist of beta catenin 1)
- E2F7 (E2F transcription factor 7)
- EZH2 (enhancer of zeste 2 polycomb repressive complex 2 subunit)
- FBXO31 (F-box protein 31)
- FBXO7 (F-box protein 7)
- FHL1 (four and a half LIM domains 1)
- GIGYF2 (GRB10 interacting GYF protein 2)
- GML (glycosylphosphatidylinositol anchored molecule like)
- GPR15LG (G protein-coupled receptor 15 ligand)
- GTSE1 (G2 and S-phase expressed 1)
- HASPIN (histone H3 associated protein kinase)
- HUS1 (HUS1 checkpoint clamp component)
- HUS1B (HUS1 checkpoint clamp component B)
- JADE1 (jade family PHD finger 1)
- KANK2 (KN motif and ankyrin repeat domains 2)
- KLHL22 (kelch like family member 22)
- MACROH2A1 (macroH2A.1 histone)
- MAD1L1 (mitotic arrest deficient 1 like 1)
- MAD2L1 (mitotic arrest deficient 2 like 1)
- MAD2L2 (mitotic arrest deficient 2 like 2)
- MDM2 (MDM2 proto-oncogene)
- MOS (MOS proto-oncogene, serine/threonine kinase)
- MUC1 (mucin 1, cell surface associated)
- MYO16 (myosin XVI)
- NACC2 (NACC family member 2)
- NAE1 (NEDD8 activating enzyme E1 subunit 1)
- OVOL1 (ovo like transcriptional repressor 1)
- PIDD1 (p53-induced death domain protein 1)
- PKD2 (polycystin 2, transient receptor potential cation channel)
- PLK1 (polo like kinase 1)
- PML (PML nuclear body scaffold)
- PRKDC (protein kinase, DNA-activated, catalytic subunit)
- PRMT2 (protein arginine methyltransferase 2)
- PRPF19 (pre-mRNA processing factor 19)
- PSMA1 (proteasome 20S subunit alpha 1)
- PSMA2 (proteasome 20S subunit alpha 2)
- PSMA3 (proteasome 20S subunit alpha 3)
- PSMA4 (proteasome 20S subunit alpha 4)
- PSMA5 (proteasome 20S subunit alpha 5)
- PSMA6 (proteasome 20S subunit alpha 6)
- PSMA7 (proteasome 20S subunit alpha 7)
- PSMA8 (proteasome 20S subunit alpha 8)
- PSMB1 (proteasome 20S subunit beta 1)
- PSMB10 (proteasome 20S subunit beta 10)
- PSMB11 (proteasome subunit beta 11)
- PSMB2 (proteasome 20S subunit beta 2)
- PSMB3 (proteasome 20S subunit beta 3)
- PSMB4 (proteasome 20S subunit beta 4)
- PSMB5 (proteasome 20S subunit beta 5)
- PSMB6 (proteasome 20S subunit beta 6)
- PSMB7 (proteasome 20S subunit beta 7)
- PSMB8 (proteasome 20S subunit beta 8)
- PSMB9 (proteasome 20S subunit beta 9)
- PSMC1 (proteasome 26S subunit, ATPase 1)
- PSMC2 (proteasome 26S subunit, ATPase 2)
- PSMC3 (proteasome 26S subunit, ATPase 3)
- PSMC4 (proteasome 26S subunit, ATPase 4)
- PSMC5 (proteasome 26S subunit, ATPase 5)
- PSMC6 (proteasome 26S subunit, ATPase 6)
- PSMD1 (proteasome 26S subunit, non-ATPase 1)
- PSMD10 (proteasome 26S subunit, non-ATPase 10)
- PSMD11 (proteasome 26S subunit, non-ATPase 11)
- PSMD12 (proteasome 26S subunit, non-ATPase 12)
- PSMD13 (proteasome 26S subunit, non-ATPase 13)
- PSMD14 (proteasome 26S subunit, non-ATPase 14)
- PSMD2 (proteasome 26S subunit ubiquitin receptor, non-ATPase 2)
- PSMD3 (proteasome 26S subunit, non-ATPase 3)
- PSMD4 (proteasome 26S subunit ubiquitin receptor, non-ATPase 4)
- PSMD5 (proteasome 26S subunit, non-ATPase 5)
- PSMD6 (proteasome 26S subunit, non-ATPase 6)
- PSMD7 (proteasome 26S subunit, non-ATPase 7)
- PSMD8 (proteasome 26S subunit, non-ATPase 8)
- PSMD9 (proteasome 26S subunit, non-ATPase 9)
- PSME1 (proteasome activator subunit 1)
- PSME2 (proteasome activator subunit 2)
- PSME3 (proteasome activator subunit 3)
- PSME4 (proteasome activator subunit 4)
- PSMF1 (proteasome inhibitor subunit 1)
- PSMG2 (proteasome assembly chaperone 2)
- PTEN (phosphatase and tensin homolog)
- RB1 (RB transcriptional corepressor 1)
- RFWD3 (ring finger and WD repeat domain 3)
- RGCC (regulator of cell cycle)
- RPA2 (replication protein A2)
- RPS27A (ribosomal protein S27a)
- RPS27L (ribosomal protein S27 like)
- SLFN11 (schlafen family member 11)
- SMARCA4 (SWI/SNF related BAF chromatin remodeling complex subunit ATPase 4)
- SOX11 (SRY-box transcription factor 11)
- SOX4 (SRY-box transcription factor 4)
- STIL (STIL centriolar assembly protein)
- STRA8 (stimulated by retinoic acid 8)
- SUSD2 (sushi domain containing 2)
- TEX14 (testis expressed 14, intercellular bridge forming factor)
- TICRR (TOPBP1 interacting checkpoint and replication regulator)
- TP53 (tumor protein p53)
- TP63 (tumor protein p63)
- TP73 (tumor protein p73)
- TPR (translocated promoter region, nuclear basket protein)
- TRIAP1 (TP53 regulated inhibitor of apoptosis 1)
- TTK (TTK protein kinase)
- UBA52 (ubiquitin A-52 residue ribosomal protein fusion product 1)
- UBB (ubiquitin B)
- UBC (ubiquitin C)
- UBE2C (ubiquitin conjugating enzyme E2 C)
- UBE2D1 (ubiquitin conjugating enzyme E2 D1)
- UBE2E1 (ubiquitin conjugating enzyme E2 E1)
- USP47 (ubiquitin specific peptidase 47)
- ZNF207 (zinc finger protein 207)
- ZNF655 (zinc finger protein 655)
